GO term: cellular detoxification of hydrogen peroxide
Species: Candidozyma auris
Database: Gene Ontology annotations
Description: Any process that reduces or removes the toxicity of hydrogen peroxide in a cell. These include transport of hydrogen peroxide away from sensitive areas and to compartments or complexes whose purpose is sequestration.
Identifier: GO:0061692
Parent terms: is a detoxification of hydrogen peroxide; is a cellular oxidant detoxification; part of cellular response to hydrogen peroxide
Aspect: biological process
Evidence codes: IEA electronic annotation

Genes annotated directly (3):
- B9J08_000645: acts upstream of or within, IEA
- B9J08_002298: acts upstream of or within, IEA
- B9J08_003442: acts upstream of or within, IEA
